PD193466
Homo sapiens, Probes & Drugs

Targets (7):
- PSMB10 (proteasome 20S subunit beta 10): biochemical pActivity 6.98; cellular pActivity 7.7
- PRE2: inhibitor; covalent
- PSMB2 (proteasome 20S subunit beta 2): biochemical pActivity 7.26; cellular pActivity 7.08
- PSMB8 (proteasome 20S subunit beta 8): biochemical pActivity 5.75; cellular pActivity 5.93
- PUP1: inhibitor; covalent
- PSMB1 (proteasome 20S subunit beta 1): cellular pActivity 5.73
- PSMB5 (proteasome 20S subunit beta 5): biochemical pActivity 5.58; cellular pActivity 5.77
